microRNA set: NONMMUG032967
Species: Mus musculus
Database: miEAA, NPInter mature

microRNAs (15):
- mmu-miR-154-5p
- mmu-miR-183-5p
- mmu-miR-184-3p
- mmu-miR-1962
- mmu-miR-326-3p
- mmu-miR-330-5p
- mmu-miR-423-3p
- mmu-miR-425-5p
- mmu-miR-433-3p
- mmu-miR-485-5p
- mmu-miR-489-3p
- mmu-miR-682
- mmu-miR-6921-5p
- mmu-miR-876-5p
- mmu-miR-877-5p
